Relations of Homo sapiens EVX1 in MSigDB transcription factor motif sets, through Pathway Commons

EVX1 has its expression controlled by CREB1; DDIT3; E4F1; ELK1; ETS2; FOXD1; FOXD3; FOXO4; GATA4; HNF4A; LMO2; MAZ; MECOM; MEIS1; PAX4; SMAD1; SMAD4; SPI1; SREBF1; TCF3; TFAP4; TLX2; ZEB1.